Organism: Homo sapiens
Source: PathWhiz, Enrichment Map gene sets

Genes (8):
GNAQ, GNB1, GNG2, HRH1, ITPR1, NFKB1, PLCB1, PRKCB

Pathway: Homochlorcyclizine H1-Antihistamine Action
Identifier: PW063751
